ubiquitin-ubiquitin ligase activity
Canis lupus familiaris, Gene Ontology annotations

Isoenergetic transfer of ubiquitin from one protein to an existing ubiquitin chain via the reaction X-ubiquitin + Y-ubiquitin = Y-ubiquitin-ubiquitin + X, where both the X-ubiquitin and Y-ubiquitin-ubiquitin linkages are thioester bonds between the C-terminal glycine of ubiquitin and a sulfhydryl side group of a cysteine residue.

Identifier: GO:0034450
Synonyms: E4
Parent terms: is a ubiquitin protein ligase activity
Aspect: molecular function
Evidence codes: IBA biological aspect of ancestor; IEA electronic annotation

Genes annotated directly (2):
- UBE4A (ubiquitination factor E4A): enables, IEA; IBA
- UBR5 (ubiquitin protein ligase E3 component n-recognin 5): enables, IBA; IEA

Genes annotated directly: enables, IEA (9):
- AMFR (autocrine motility factor receptor)
- ANAPC11 (anaphase promoting complex subunit 11)
- HUWE1 (HECT, UBA and WWE domain containing E3 ubiquitin protein ligase 1)
- ITCH (itchy E3 ubiquitin protein ligase)
- PELI1 (pellino E3 ubiquitin protein ligase 1)
- PPIL2 (peptidylprolyl isomerase like 2)
- STUB1 (STIP1 homology and U-box containing protein 1)
- UBE2K (ubiquitin conjugating enzyme E2 K)
- UBE4B (ubiquitination factor E4B)
